# regulation of acute inflammatory response

Organism: Gallus gallus
Source: Gene Ontology annotations
Aspect: biological process
Evidence codes: IEA electronic annotation; ISS sequence or structural similarity

Any process that modulates the frequency, rate, or extent of an acute inflammatory response.

Genes annotated directly (3):
- DNASE1 (deoxyribonuclease 1): involved in, ISS PMID:29191910
- DNASE1L3 (deoxyribonuclease 1 like 3): involved in, IEA
- LRP1 (LDL receptor related protein 1): involved in, IEA

Further genes annotated to more specific terms (4):
TNFRSF11A, TNFSF11, PARK7, HSF3

Identifier: GO:0002673
Parent terms: is a regulation of inflammatory response
Regulates: regulates acute inflammatory response
Child terms with annotated genes: positive regulation of acute inflammatory response (3); regulation of acute inflammatory response to antigenic stimulus (1); regulation of fever generation (3)
